Organism: Homo sapiens
Source: DisGeNET, all sources
Class: Disease or Syndrome

Score below 0.1, mostly text-mined (17):
SLC9A6, IL10, CRP, IL1B, ALB, CASP1, CD74, DFFA, FN1, HLA-DRA, IL1A, MBL2, NHS, SH3BP5, GLS2, NBEAL1, HCA1

Disease: Bacteremia due to Staphylococcus aureus
UMLS: C1142423
